# SMI-4a

Organism: Homo sapiens
Source: Probes & Drugs

Targets (4):
- CISD1 (CDGSH iron sulfur domain 1): biochemical pActivity 5.85
- PIM1 (Pim-1 proto-oncogene, serine/threonine kinase): biochemical pActivity 7.62; cellular pActivity 7.77
- PIM2 (Pim-2 proto-oncogene, serine/threonine kinase): biochemical pActivity 7.0
- TTR (transthyretin): biochemical pActivity 6.09
